talin binding
Rattus norvegicus, Gene Ontology annotations

Binding to a talin, a family of related cytoskeletal proteins that play a role in assembly of actin filaments and migration of various cell types.

Identifier: GO:1990147
Parent terms: is a cytoskeletal protein binding
Aspect: molecular function
Evidence codes: IEA electronic annotation; ISO sequence orthology

Genes annotated directly (2):
- Pip5k1c (phosphatidylinositol-4-phosphate 5-kinase type 1 gamma): enables, ISO
- Coro2b (coronin 2B): enables, IEA; ISO
